Cell type: Germinal center cell, Rectum
Species: Homo sapiens
Database: CellMarker 2.0
Papers: Single-Cell Transcriptional Survey of Ileal-Anal Pouch Immune Cells From Ulcerative Colitis Patients. Gastroenterology 2020 (PMID 33359089)
Tissue: Rectum
Condition: normal

Marker genes (5):
- BANK1 (B cell scaffold protein with ankyrin repeats 1): experiment (PMID 33359089)
- CD19 (CD19 molecule): experiment (PMID 33359089)
- CD74 (CD74 molecule): experiment (PMID 33359089)
- HLA-DRA (major histocompatibility complex, class II, DR alpha): experiment (PMID 33359089)
- VPREB3 (V-set pre-B cell surrogate light chain 3): experiment (PMID 33359089)
